Relations of Homo sapiens LARGE1 in curated interaction databases, through Pathway Commons

LARGE1 interacts with B4GAT1 (IntAct/DIP) [PMID 19587235]; BAGE2 (BioGRID) [PMID 33961781]; C1orf54 (BioGRID) [PMID 33961781]; CCDC8 (BioGRID) [PMID 31343991]; CCL3 (BioGRID) [PMID 33961781]; CEACAM8 (BioGRID) [PMID 33961781]; CLEC12B (BioGRID) [PMID 33961781]; DAG1 (BIND) [PMID 15210115]; GAA (IntAct/BioGRID) [PMID 28514442]; GPIHBP1 (BioGRID) [PMID 33961781]; HLA-DQA1 (BioGRID) [PMID 33961781]; HYOU1 (BioGRID) [PMID 33961781]; KLRC1 (BioGRID) [PMID 33961781]; PDGFRA (BioGRID) [PMID 33961781]; PLAUR (IntAct/BioGRID) [PMID 26186194, 28514442, 33961781]; PSCA (BioGRID) [PMID 33961781]; RANBP10 (IntAct/BioGRID) [PMID 27173435]; RLN1 (BioGRID) [PMID 33961781]; SCGB2A1 (BioGRID) [PMID 33961781]; SCGB2A2 (IntAct/BioGRID) [PMID 28514442, 33961781]; SLAMF1 (IntAct/BioGRID) [PMID 28514442]; SLC3A2 (BioGRID) [PMID 33961781]; TAFA2 (BioGRID) [PMID 33961781]; TMEM25 (IntAct/BioGRID) [PMID 26186194, 28514442, 33961781].